Organism: Homo sapiens
Source: Human Phenotype Ontology gene annotations

Genes with this phenotype in their diseases (15):
- ANAPC1 (anaphase promoting complex subunit 1): Rothmund-Thomson syndrome type 1 (ORPHA:221008, occasional)
- BRAF (B-Raf proto-oncogene, serine/threonine kinase): Cardiofaciocutaneous syndrome (ORPHA:1340, frequent)
- EPS8L3 (EPS8 signaling adaptor L3): Marie Unna hereditary hypotrichosis (ORPHA:444, very frequent)
- RECQL4 (RecQ like helicase 4): Rothmund-Thomson syndrome type 2 (ORPHA:221016, frequent)
- SNRPE (small nuclear ribonucleoprotein polypeptide E): hypotrichosis 11 (OMIM:615059)
- RIPK4 (receptor interacting serine/threonine kinase 4): Bartsocas-Papas syndrome (ORPHA:1234, very frequent)
- MAP2K2 (mitogen-activated protein kinase kinase 2): Cardiofaciocutaneous syndrome (ORPHA:1340, frequent)
- TWIST2 (twist family bHLH transcription factor 2): Barber-Say syndrome (ORPHA:1231, very frequent)
- MAP2K1 (mitogen-activated protein kinase kinase 1): Cardiofaciocutaneous syndrome (ORPHA:1340, frequent)
- ZMPSTE24 (zinc metallopeptidase STE24): Restrictive dermopathy (ORPHA:1662, very frequent)
- HR (HR lysine demethylase and nuclear receptor corepressor): Marie Unna hereditary hypotrichosis (ORPHA:444, very frequent)
- RPL21 (ribosomal protein L21): hypotrichosis 12 (OMIM:615885, 12/13)
- KRAS (KRas proto-oncogene, GTPase): Cardiofaciocutaneous syndrome (ORPHA:1340, frequent)
- TSHZ3 (teashirt zinc finger homeobox 3): 19q13.11 microdeletion syndrome (ORPHA:217346, frequent)
- LMNA (lamin A/C): Restrictive dermopathy (ORPHA:1662, very frequent)

Further genes annotated to more specific terms (90):
- NHP2 (NHP2 ribonucleoprotein)
- KREMEN1 (kringle containing transmembrane protein 1)
- BLM (BLM RecQ like helicase)
- ALX4 (ALX homeobox 4)
- LTV1 (LTV1 ribosome biogenesis factor)
- GTPBP2 (GTP binding protein 2)
- DCLRE1C (DNA cross-link repair 1C)
- GJA1 (gap junction protein alpha 1)
- TP63 (tumor protein p63)
- IKBKG (inhibitor of nuclear factor kappa B kinase regulatory subunit gamma)
- NOP10 (NOP10 ribonucleoprotein)
- EDAR (ectodysplasin A receptor)
- LSS (lanosterol synthase)
- CHD6 (chromodomain helicase DNA binding protein 6)
- POLR1D (RNA polymerase I and III subunit D)
- KRT71 (keratin 71)
- LIPH (lipase H)
- RNU12 (RNA, U12 small nuclear)
- PUM1 (pumilio RNA binding family member 1)
- IRX5 (iroquois homeobox 5)
- CLDN1 (claudin 1)
- DPH1 (diphthamide biosynthesis 1)
- DSC3 (desmocollin 3)
- DOLK (dolichol kinase)
- EDA (ectodysplasin A)
- APCDD1 (APC down-regulated 1)
- GTPBP1 (GTP binding protein 1)
- RECQL (RecQ like helicase)
- KRT25 (keratin 25)
- SF3B4 (splicing factor 3b subunit 4)
- RAG2 (recombination activating 2)
- FRAS1 (Fraser extracellular matrix complex subunit 1)
- HOXC13 (homeobox C13)
- FIG4 (FIG4 phosphoinositide 5-phosphatase)
- JUP (junction plakoglobin)
- FLNA (filamin A)
- CWC27 (CWC27 spliceosome associated cyclophilin)
- ANTXR1 (ANTXR cell adhesion molecule 1)
- TRPS1 (transcriptional repressor GATA binding 1)
- NECTIN4 (nectin cell adhesion molecule 4)
- TSR2 (TSR2 ribosome maturation factor)
- DSP (desmoplakin)
- NECTIN1 (nectin cell adhesion molecule 1)
- HRURF (HR upstream open reading frame)
- COL11A1 (collagen type XI alpha 1 chain)
- SAT1 (spermidine/spermine N1-acetyltransferase 1)
- POLR1C (RNA polymerase I and III subunit C)
- RAG1 (recombination activating 1)
- CDH3 (cadherin 3)
- VAC14 (VAC14 component of PIKFYVE complex)
- SMARCA2 (SWI/SNF related BAF chromatin remodeling complex subunit ATPase 2)
- B4GALT7 (beta-1,4-galactosyltransferase 7)
- KANK2 (KN motif and ankyrin repeat domains 2)
- BANF1 (barrier to autointegration nuclear assembly factor 1)
- MBTPS2 (membrane bound transcription factor peptidase, site 2)
- LPAR6 (lysophosphatidic acid receptor 6)
- CILK1 (ciliogenesis associated kinase 1)
- PHGDH (phosphoglycerate dehydrogenase)
- KRT85 (keratin 85)
- POLR3A (RNA polymerase III subunit A)
- ITGA3 (integrin subunit alpha 3)
- FGF10 (fibroblast growth factor 10)
- DSG4 (desmoglein 4)
- ALX1 (ALX homeobox 1)
- EDARADD (EDAR associated via death domain)
- TCOF1 (treacle ribosome biogenesis factor 1)
- PKP1 (plakophilin 1)
- TYMS (thymidylate synthetase)
- DKC1 (dyskerin pseudouridine synthase 1)
- KRT74 (keratin 74)
- FAM111B (FAM111 trypsin like peptidase B)
- RMRP (RNA component of mitochondrial RNA processing endoribonuclease)
- SPINK5 (serine peptidase inhibitor Kazal type 5)
- CST6 (cystatin E/M)
- WDR35 (WD repeat domain 35)
- EBP (EBP cholestenol delta-isomerase)
- ST14 (ST14 transmembrane serine protease matriptase)
- RNU4ATAC (RNA, U4atac small nuclear)
- DLX4 (distal-less homeobox 4)
- GJB2 (gap junction protein beta 2)
- GJB6 (gap junction protein beta 6)
- MPLKIP (M-phase specific PLK1 interacting protein)
- EDNRA (endothelin receptor type A)
- ODC1 (ornithine decarboxylase 1)
- POLR1B (RNA polymerase I subunit B)
- SOX18 (SRY-box transcription factor 18)
- LRP1 (LDL receptor related protein 1)
- NF1 (neurofibromin 1)
- DPH5 (diphthamide biosynthesis 5)
- LEF1 (lymphoid enhancer binding factor 1)

Phenotype: Sparse or absent eyelashes
Identifier: HP:0200102
Parent terms: is a Abnormal eyelash morphology
Child terms with annotated genes: Absent eyelashes (39); Sparse eyelashes (83)
